caudal duplication
Homo sapiens, GenCC gene-disease validity submissions

Identifier: MONDO:0011928

Genes (1):
- AXIN1 (axin 1): limited (autosomal dominant, G2P)
